microRNA set: LINC00649
Species: Homo sapiens
Database: miEAA, NPInter mature

microRNAs (2):
- hsa-miR-379-3p
- hsa-miR-433-3p
